Organism: Homo sapiens
Source: Harmonizome dataset DepMap CRISPR Gene Dependency
Set type: cell line
Association: gene-cell line associations by sensitivity of cell line to gene knockdown
Measurement: relative cell proliferation

Genes (160):
C2orf80, UBE2J1, PM20D1, INPP4A, CHRFAM7A, MAGEH1, RETNLB, VSIG8, OR4K13, FLOT1, FLOT2, SCGB3A2, ZP3, KIDINS220, PSD4, RHOXF2, RNF39, OR14A16, VXN, DNASE1L1, WRN, STK16, OR10T2, GALM, FBXO40,
KIAA1191, MARCO, TCEAL5, BCL2L12, OR6C68, OR5AU1, MAGIX, GPR148, RPL22L1, CEP120, XPR1, PF4, OR9A2, IFIT2, WFDC11, OR51S1, SH2D3C, OR6C4, ARMCX6, SHISA5, ACSL4, KRTAP12-4, TMEM161B, P4HA3, IFITM5,
ACSM6, IFNA21, CTRB2, FLT3LG, HTRA2, GGT5, IL27, CARD8, CCDC102A, SPEF1, SLAMF8, MDC1, BRIP1, OR2V2, MAGEA11, FANCC, CYTH2, TMEM74B, ZFR, STEEP1, RBM18, RAET1L, RIOX2, NEDD9, KHSRP,
ZNF441, SPICE1, THTPA, OR8I2, MDM4, REM1, ALDOC, MTX2, TSC1, SYT3, ASPM, KLF6, PLA2G12B, GIMAP5, TPSG1, UBE2G2, TMT1B, CHMP4A, AUP1, ANXA2R, CNTN4, AZGP1, WDR38, NFE2, HNF1B,
LMBR1L, INCA1, ATP6V0E2, ZNF10, CABP2, MICALL1, SYT2, LRRC75B, PRADC1, TSC2, ACER1, FDCSP, RFWD3, DERL2, FBP2, ZNF891, MPPE1, ERCC1, POLQ, SCGB1A1, CYP2C8, ITPK1, VN1R2, TMEM69, ARID1B,
MTFR1, FANCI, PMEL, TPPP, HSP90AA1, PRDM7, ELOVL2, TRIP13, PIGH, TRNAU1AP, SULT2A1, IL9R, SAMD9L, RNF103, ZNF622, LAX1, RASGRP2, RNF31, DYDC1, FANCL, OR2T35, NDUFB5, UBE2T, VTCN1, ERCC4,
UPK3A, ZNF322, CIDEC, CHCHD5, GCSH, BHLHA15, ZBTB43, SDCBP, PARD3, DHODH

Set: SNGM
Endometrial Carcinoma cell line (Cancer Dependency Map)
Link: https://depmap.org/portal/cell_line/ACH-000974
